Gene list: MP:0010053 decreased grip strength
Species: Mus musculus
Database: Enrichr library MGI Mammalian Phenotype 2017
Set type: genes associated with a phenotype

Genes (211):
Ache, Ackr3, Acta1, Adipor2, Aff3, Agl, Ank, Ap4e1, App, Aqp1, Ar, Aspa, Bace1, Bbs4, Bbs5, Bicd1, Btbd9, Cacna1a, Cacna1b, Cacna1s, Camk2b, Cap2, Cav1, Ccdc92, Cd55,
Cd59a, Cd86, Cdkal1, Cgas, Chrne, Cntf, Col12a1, Col4a1, Col6a2, Comp, Cox4i2, Cpe, Crebbp, Cryab, Crym, CSHL1, Ctdsp1, Ctf1, Cyp27b1, Dag1, Dcx, Des, Dlg4, Dmd, Dnaja1,
Dnajc5, Dnase1l2, Dtna, Dync1h1, Ect2, Efemp1, Eif4g2, Elfn1, Elmod1, Emx1, Epha4, Epm2a, Eya3, Fbn2, Fbxo41, Fbxw8, Fgd4, Fgf10, Fgf14, Fhl1, Fmr1, Foxb1, Frmd5, Frrs1l, Fxr1,
Fyb1, Fzd2, Gaa, Galnt17, Gamt, Gars1, Gas7, Gatm, Gbe1, Ghrhr, Gpr152, Gria2, Gria4, Gtf2ird1, Hcrt, Hmgn3, Htr2c, Htr3b, Ighmbp2, Ireb2, Itch, Itsn2, Kcna2, Kdm1a, Klhl8,
Krtap17-1, L1cam, Large1, Lmna, Lmod3, Lrrk1, Lsm1, Ltn1, Magel2, Mapk8ip2, Mbd5, Mbnl3, Mcu, Mecp2, Mib2, Mir34a, Mlc1, Mgat2, Msantd1, Mthfsl, Mtm1, Musk, Mybphl, Myh1, Myh4,
Myoz1, Nab2, Nacc2, Negr1, Npc1, Nrcam, Nrdc, Nrxn1, Nsf, Nsun2, Oplah, Otub1, P3h1, Pacs2, Park7, Parp1, Pax7, Pik3c3, Pitx3, Pja2, Pla2g6, Plekha3, Plod1, Pomk, Ppargc1a,
Ppp2r5c, Prom2, Psip1, Ptprr, Pmp22, Pygm, Rab5a, Rabac1, Ramp1, Rbfox3, Recql4, Rhobtb3, Rnd3, Rnf10, Rwdd3, Ryr1, Sacs, Scn8a, Scube3, Scyl1, Selenop, Serpinb5, Setd5, Sh3gl2, Sh3tc2,
Shank3, Slc18a3, Slc26a4, Slc2a5, Slc33a1, Slitrk1, Smn1, Smoc2, Sod1, Ssbp2, Stag3, Surf1, Syt7, Tardbp, Thra, Timm23, Tmem119, Tnc, Tnfaip1, Tnfrsf1b, Tor1a, Trdn, Trim32, Trmt1l, Ube2d3,
Ube3b, Uchl1, Ush1c, Vcp, Wdr37, Wdr47, Zfp106, Zfp287, Zhx3, Zmpste24, Zzef1
